Organism: Homo sapiens
Source: ChEA3, Enrichr query co-occurrence library
Content: the 300 genes that most often appear with the factor in gene lists submitted for enrichment analysis

Co-occurring genes (297):
EGR1, NCOA3, ARHGAP42, FZD9, NBEA, CADPS2, ARRDC4, SESN3, ZNF204P, TXNIP, HOOK1, RETREG1, PXDN, FGFR1, ZNF681, VSIG2, CXCL10, PRNP, DLEC1, SERPINB8, ABCA1, AURKB, PCDHB16, MAP1B, PTP4A3,
CDK6, HHAT, NEURL1, GABARAPL1, SOX4, BHLHE40, SLFN5, HDAC9, SOX5, IGF1R, BIRC3, DPYSL2, KIF5C, HOOK2, NRCAM, ZNF184, PRKCSH, TGFBR3, GDF15, PDPK1, ATP8A1, ETV5, RGS2, CCND2, PCDH7,
KLHL24, SATB1, CHD6, MTUS1, SH3BGRL2, HFE, FAM171B, SLC7A11, SEMA3A, MLF2, STC2, NEGR1, PDE5A, PKN1, DDIT4, ABCB1, ZNF253, DDR2, FMO4, ATF3, GCNT4, LRIG1, PBX1, RUNX1T1, NCALD,
TSC22D3, B3GNT2, TLE4, FYN, SMIM29, RFX3, USP53, NFIB, MELTF, CACNA1A, B4GALT6, CHAC1, ARHGAP24, SGK1, TRIM36, CREBRF, SAMD9, ZFP69B, SCN2A, HECA, TSPAN5, GUCY1B1, PCLO, ANTXR2, NT5E,
PCDH9, METAP2, SLC16A10, CYP1B1, JAKMIP2, PRUNE2, NMNAT2, PLXDC2, PLCH1, MYB, RAB27B, MAN1A1, H2BC5, HERC6, GUCY1A1, TTLL7, TSPAN2, SYNE1, OSER1, PMAIP1, PARM1, MEST, DIXDC1, AKAP12, CELSR1,
FBXO32, LCOR, ZNF43, EPHA4, KIT, RAB30, ARID5B, HMGA2, PDE4D, VEGFA, PSAT1, TRIM2, GABRB3, SLC39A10, TSHZ2, IFI44, KLF4, PGM2L1, GPRC5B, BCL11A, ITGB8, LRATD2, DTNA, CREB5, CADM1,
FLRT2, EDN1, SELENOP, ST6GAL1, ADAMTS1, BTBD8, COLEC11, SSPN, RORA, ANK3, DDIT3, ADAM22, AASS, CPAMD8, MPP2, XYLT1, AKAP6, ZNF91, NFIA, FLT1, INHBE, GDPD1, RHOB, PTGS2, ANK2,
EPAS1, PIK3R1, ZSCAN12, NIBAN1, BCL2L11, AUTS2, DHX8, STOX2, RNF150, HPGD, SOCS2, ID4, PTCH1, ENPP2, TCF7L2, ZNF772, ZNF85, LPAR1, SESN2, STEAP2, GSTA4, ZNF711, FADS1, VCAN, SCN8A,
MYC, ABLIM1, NCR3LG1, ZNF382, TMT1A, KCNQ5, KLF7, FMN1, SLIT2, PTPN13, NFE2L3, SNTB1, CYP21A2, KCNMB3, ERRFI1, IGF2BP3, DDX60, XK, LGALS12, YPEL2, LRRN3, H4C8, FAM169A, KCNMA1, PLAU,
BMP4, BTN3A3, RNF125, CXCL8, ZNF441, FANCA, BAZ2B, FLRT3, H2BC21, PTPRD, JUN, SORL1, NELL2, SLC8A1, ZNF354C, PPP1R15A, B3GALT2, ZDBF2, TNIK, GASK1B, LXN, PAIP2B, CLGN, PLEKHH2, ZNF844,
CDH19, TRIB3, MECOM, HIP1, SLC7A5, TMEM200A, TCP11L2, DACT1, THRB, LMO7, ZNF704, ID1, CYP2U1, PAPPA, SLC6A9, SRGAP3, TENM4, TMTC2, PLEKHG1, CHRM3, H2AC6, SLC7A8, STXBP5L, ZNF737, ZNF528,
RALGPS2, MYEF2, PPM1L, PLAG1, SYTL2, MAML2, INHBA, MAMDC2, ZNF585B, TNFRSF10D, GPNMB, IRS1, P2RY1, PDE4B, PPP1R9A, DUSP6, ETV1, PHACTR1, PRSS16, TRPS1, SEMA6A, GNAL

Transcription factor: ZNF391 (zinc finger protein 391)
